# Decreased Circulating Estradiol Level MP:0005181

Organism: Mus musculus
Source: Enrichr library MGI Mammalian Phenotype Level 4 2024
Set type: genes associated with a phenotype
Resource: http://www.informatics.jax.org/

Genes (30):
- Lhcgr (luteinizing hormone/choriogonadotropin receptor)
- Fshr (follicle stimulating hormone receptor)
- Sgpl1 (sphingosine phosphate lyase 1)
- Ddr2 (discoidin domain receptor family, member 2)
- Kdm5b (lysine demethylase 5B)
- Kiss1r (KISS1 receptor)
- Safb (scaffold attachment factor B)
- Cpeb3 (cytoplasmic polyadenylation element binding protein 3)
- Irs2 (insulin receptor substrate 2)
- Kdm3b (KDM3B lysine (K)-specific demethylase 3B)
- CGB1
- Pappa (pregnancy-associated plasma protein A)
- Inhba (inhibin beta-A)
- Kiss1 (KiSS-1 metastasis-suppressor)
- Ggt1 (gamma-glutamyltransferase 1)
- Clock (clock circadian regulator)
- Esr1 (estrogen receptor 1 (alpha))
- Prlr (prolactin receptor)
- Nsmf (NMDA receptor synaptonuclear signaling and neuronal migration factor)
- Ghr (growth hormone receptor)
- Gnrhr (gonadotropin releasing hormone receptor)
- Nr2c2 (nuclear receptor subfamily 2, group C, member 2)
- Lhx9 (LIM homeobox protein 9)
- Tiparp (TCDD-inducible poly(ADP-ribose) polymerase)
- Prl (prolactin)
- Cyp19a1 (cytochrome P450, family 19, subfamily a, polypeptide 1)
- Gata4 (GATA binding protein 4)
- Abca1 (ATP-binding cassette, sub-family A member 1)
- Ncoa3 (nuclear receptor coactivator 3)
- Tmco1 (transmembrane and coiled-coil domains 1)
